Disease: nemaline myopathy 5B
Species: Danio rerio
Database: Alliance of Genome Resources disease annotations
Description: A nemaline myopathy that has material basis in autosomal recessive inheritance of a homozygous or compound heterozygous mutation in the TNNT1 gene on chromosome 19q13, with childhood onset.
Identifier: DOID:0081374
Synonyms: NEM5B; NEMALINE MYOPATHY 5B, AUTOSOMAL RECESSIVE, CHILDHOOD-ONSET
Parent terms: is a autosomal recessive disease; is a nemaline myopathy 5
Evidence codes: IEA electronic annotation

Associated genes (1):
- tnnt1 (troponin T type 1 (skeletal, slow)): implicated via orthology, IEA based on TNNT1 (Hsa)
